Organism: Homo sapiens
Source: Human Reference Atlas ASCT+B tables
Organ: allen brain
References: Siletti, Kimberly et al. 2022. "Transcriptomic diversity of cell types across the adult human brain." bioRxiv. https://doi.org/10.1101/2022.10.12.511898; https://doi.org/10.1101/2022.10.12.511898

Gene markers (2):
- HIF1A-AS3 (HIF1A antisense RNA 3)
- SRGN (serglycin)

Cell type: Mgl_4, allen brain
Located in: brain
